Ubqln2
Mus musculus, miEAA, miRTarBase mature

microRNAs (2):
mmu-miR-1943-5p, mmu-miR-1952
